Disease: myositis ossificans
Species: Xenopus tropicalis
Database: Alliance of Genome Resources disease annotations
Description: A myositis that is accompanied by ossification of muscle tissue or bony deposits in the muscles.
Identifier: DOID:668
Synonyms: myisitis ossificans; ossification - muscle
Parent terms: is a myositis
Evidence codes: IEA electronic annotation

Associated genes (1):
- bmp4 (bone morphogenetic protein 4): marker via orthology, IEA based on BMP4 (Hsa)
